# Malignant neoplasm of tongue

Organism: Homo sapiens
Source: DisGeNET, curated associations
Class: Neoplastic Process

Associated genes (10):
- AQP3 (aquaporin 3 (Gill blood group)): score 0.31; CTD; 1 papers
- CRYAB (crystallin alpha B): score 0.30; CTD; 1 papers
- HRAS (HRas proto-oncogene, GTPase): score 0.30; CTD; 1 papers
- HSPB1 (heat shock protein family B (small) member 1): score 0.30; CTD; 1 papers
- KRT14 (keratin 14): score 0.30; CTD; 1 papers
- PTGS2 (prostaglandin-endoperoxide synthase 2): score 0.30; CTD; 2 papers
- SOD2 (superoxide dismutase 2): score 0.30; CTD; 1 papers
- TERC (telomerase RNA component): score 0.30; CTD; 1 papers
- TYMS (thymidylate synthetase): score 0.30; CTD; 1 papers
- MIR222 (microRNA 222): score 0.30; CTD; 1 papers

UMLS: C0153349
